# hkb (huckebein)

Organism: Drosophila melanogaster
Source: TFLink, small- and large-scale evidence

Targets (3):
en, salm, Ubx
